Organism: Homo sapiens
Source: Harmonizome dataset PFOCR Pathway Figure Associations 2023
Set type: pathway

Genes (13):
TLR4, TNF, MYD88, TLR7, NOD2, TIRAP, TLR6, NAIP, NOD1, TLR1, TLR2, TLR9, TLR8

Gene set: PMC2575513__F2
Diversification of the innate immune arsenal in amphioxus (Pathway Figure Optical Character Recognition, )
Study: PMC2575513
Link: https://pfocr.wikipathways.org/figures/PMC2575513__F2.html
